# Norovirus Hu/GII/10002/2009/VNM capsid protein VP1 (gene: VP1)

Organism: Homo sapiens
Source: Enrichr library Virus-Host PPI P-HIPSTer 2020
Set type: human proteins that interact, or are predicted to interact, with a virus or viral protein
Resource: http://phipster.org/

Genes (34):
ERBB2, YWHAG, HSPA5, FN1, APP, SRC, NPM1, AP2A1, STAT1, IGSF8, CDK2, FYN, TARS1, BRCA1, TRIB3, CD8A, SUMO2, YWHAE, TERF2, YWHAH, VCAM1, YWHAQ, ATM, TERF1, SFN,
STAT3, EGFR, EP300, YWHAZ, YWHAB, GRB2, SUMO1, ITGA4, CSNK2A1
